Organism: Danio rerio
Source: FishEnrichr library KEGG 2019
Set type: genes taking part in a curated pathway

Genes (34):
- suclg1 (succinate-CoA ligase GDP/ADP-forming subunit alph)
- pck2 (phosphoenolpyruvate carboxykinase 2 (mitochondrial))
- pdha1b (pyruvate dehydrogenase E1 subunit alpha 1b)
- pcxa (pyruvate carboxylase a)
- ogdhb (oxoglutarate dehydrogenase b)
- aclya (ATP citrate lyase a)
- pcxb (pyruvate carboxylase b)
- dldh (dihydrolipoamide dehydrogenase)
- sdhc (succinate dehydrogenase complex, subunit C, integral membrane protein)
- fh (fumarate hydratase)
- sdha (succinate dehydrogenase complex, subunit A, flavoprotein (Fp))
- idh3b (isocitrate dehydrogenase (NAD(+)) 3 non-catalytic subunit beta)
- ogdha (oxoglutarate dehydrogenase a)
- pdha1a (pyruvate dehydrogenase E1 subunit alpha 1a)
- sdhda (succinate dehydrogenase complex, subunit D, integral membrane protein a)
- cs (citrate synthase)
- ogdhl (oxoglutarate dehydrogenase L)
- idh1 (isocitrate dehydrogenase (NADP(+)) 1)
- pck1 (phosphoenolpyruvate carboxykinase 1 (soluble))
- mdh1aa (malate dehydrogenase 1Aa, NAD (soluble))
- sdhb (succinate dehydrogenase complex, subunit B, iron sulfur (Ip))
- dlat (dihydrolipoamide S-acetyltransferase (E2 component of pyruvate dehydrogenase complex))
- aco1 (aconitase 1, soluble)
- suclg2 (succinate-CoA ligase GDP-forming subunit beta)
- pdhb (pyruvate dehydrogenase E1 subunit beta)
- sucla2 (succinate-CoA ligase ADP-forming subunit beta)
- idh3g (isocitrate dehydrogenase (NAD(+)) 3 non-catalytic subunit gamma)
- idh2 (isocitrate dehydrogenase (NADP(+)) 2)
- idh3a (isocitrate dehydrogenase (NAD(+)) 3 catalytic subunit alpha)
- dlst (dihydrolipoamide S-succinyltransferase)
- mdh1ab (malate dehydrogenase 1Ab, NAD (soluble))
- aco2 (aconitase 2, mitochondrial)
- mdh2 (malate dehydrogenase 2, NAD (mitochondrial))
- sdhdb (succinate dehydrogenase complex, subunit D, integral membrane protein b)

Gene set: Citrate cycle (TCA cycle)
